# VCP-NPL4-UFD1 AAA ATPase complex (GO:0034098)

Organism: Homo sapiens
Source: miEAA, GO Annotations indirect mature

microRNAs (286):
hsa-miR-4728-5p hsa-miR-1281 hsa-miR-6880-5p hsa-miR-155-5p hsa-miR-361-3p hsa-miR-191-5p hsa-miR-4514 hsa-miR-17-5p hsa-miR-377-5p hsa-miR-6801-3p hsa-miR-32-3p hsa-miR-30e-3p hsa-miR-5001-3p hsa-miR-4534 hsa-miR-545-3p hsa-miR-940 hsa-miR-3160-5p hsa-miR-6501-3p hsa-miR-146a-3p hsa-miR-194-3p hsa-miR-24-3p hsa-miR-92a-3p hsa-miR-4779 hsa-miR-484 hsa-miR-4659a-3p
hsa-miR-296-3p hsa-miR-2110 hsa-miR-661 hsa-miR-4632-5p hsa-miR-4714-5p hsa-miR-3616-3p hsa-miR-555 hsa-miR-423-5p hsa-miR-7973 hsa-miR-34b-3p hsa-miR-513a-5p hsa-miR-5189-5p hsa-miR-4537 hsa-miR-143-3p hsa-miR-222-3p hsa-miR-4252 hsa-miR-6088 hsa-miR-612 hsa-miR-3666 hsa-miR-6849-3p hsa-miR-6499-3p hsa-miR-6507-5p hsa-miR-6124 hsa-miR-10a-5p hsa-miR-4684-5p
hsa-miR-6826-3p hsa-miR-5197-3p hsa-miR-4691-3p hsa-miR-130a-3p hsa-miR-138-5p hsa-miR-454-3p hsa-miR-26b-5p hsa-miR-3187-5p hsa-miR-149-3p hsa-miR-4785 hsa-miR-4436b-3p hsa-miR-1915-3p hsa-miR-335-5p hsa-miR-1273h-3p hsa-miR-1180-5p hsa-miR-196a-5p hsa-miR-1343-5p hsa-miR-503-5p hsa-miR-1271-3p hsa-miR-4772-3p hsa-miR-25-5p hsa-miR-7160-5p hsa-miR-5579-3p hsa-miR-6832-3p hsa-miR-3148
hsa-miR-6857-5p hsa-miR-320e hsa-miR-6785-5p hsa-miR-1285-3p hsa-miR-4446-3p hsa-miR-578 hsa-miR-6859-5p hsa-miR-6884-5p hsa-miR-93-5p hsa-miR-6735-5p hsa-miR-3166 hsa-miR-3165 hsa-miR-1228-3p hsa-miR-548c-3p hsa-miR-193b-3p hsa-miR-581 hsa-miR-550b-2-5p hsa-miR-4735-3p hsa-miR-27b-3p hsa-miR-3157-5p hsa-miR-10b-5p hsa-miR-4766-5p hsa-miR-6746-5p hsa-miR-3916 hsa-miR-3612
hsa-miR-6516-5p hsa-miR-1301-3p hsa-miR-4659b-3p hsa-miR-548aj-5p hsa-miR-20b-5p hsa-miR-129-5p hsa-miR-935 hsa-miR-30c-1-3p hsa-miR-6763-5p hsa-miR-4668-5p hsa-miR-5699-3p hsa-miR-4745-5p hsa-miR-7847-3p hsa-miR-939-5p hsa-miR-7843-5p hsa-miR-891b hsa-miR-759 hsa-miR-6829-3p hsa-miR-3174 hsa-miR-18a-5p hsa-miR-4478 hsa-miR-765 hsa-miR-339-5p hsa-miR-5692c hsa-miR-650
hsa-miR-301b-3p hsa-miR-6764-5p hsa-miR-5006-3p hsa-miR-5584-5p hsa-miR-30c-2-3p hsa-miR-6500-3p hsa-miR-455-3p hsa-miR-6788-5p hsa-miR-4726-5p hsa-miR-6862-3p hsa-miR-6836-3p hsa-miR-4456 hsa-miR-1227-3p hsa-miR-6514-5p hsa-miR-6511a-5p hsa-miR-204-5p hsa-miR-498-5p hsa-miR-106b-5p hsa-miR-4481 hsa-miR-6808-5p hsa-miR-3128 hsa-miR-6851-5p hsa-miR-4640-5p hsa-miR-6883-5p hsa-miR-7110-3p
hsa-miR-485-5p hsa-miR-331-3p hsa-miR-4692 hsa-miR-7154-3p hsa-miR-4726-3p hsa-miR-3185 hsa-miR-8085 hsa-miR-593-3p hsa-miR-6879-5p hsa-miR-6817-3p hsa-miR-1296-5p hsa-miR-374b-5p hsa-miR-7114-3p hsa-miR-6807-5p hsa-miR-4770 hsa-miR-3145-5p hsa-miR-4295 hsa-miR-149-5p hsa-miR-3150a-3p hsa-miR-3614-5p hsa-miR-92b-5p hsa-miR-4309 hsa-miR-4746-3p hsa-miR-4708-5p hsa-miR-6894-5p
hsa-miR-6873-3p hsa-miR-766-3p hsa-miR-4768-3p hsa-miR-196a-3p hsa-miR-3158-3p hsa-miR-6778-5p hsa-miR-6881-5p hsa-miR-30c-5p hsa-miR-4695-5p hsa-miR-615-3p hsa-miR-6810-3p hsa-miR-6086 hsa-miR-6741-3p hsa-miR-6721-5p hsa-miR-4797-5p hsa-miR-376b-5p hsa-miR-1468-3p hsa-miR-6895-5p hsa-miR-130b-3p hsa-miR-1233-5p hsa-miR-1285-5p hsa-miR-6875-3p hsa-miR-369-3p hsa-miR-3937 hsa-miR-4294
hsa-miR-1827 hsa-miR-939-3p hsa-miR-2909 hsa-miR-4267 hsa-miR-124-3p hsa-miR-100-5p hsa-miR-301a-3p hsa-miR-151a-3p hsa-miR-18a-3p hsa-miR-143-5p hsa-miR-658 hsa-miR-6825-5p hsa-miR-3125 hsa-miR-361-5p hsa-miR-4722-5p hsa-miR-342-3p hsa-miR-6860 hsa-miR-8082 hsa-miR-3198 hsa-miR-2681-5p hsa-miR-1251-5p hsa-miR-548g-5p hsa-miR-211-5p hsa-miR-6893-5p hsa-miR-1910-3p
hsa-miR-877-3p hsa-miR-550a-5p hsa-miR-6818-3p hsa-miR-766-5p hsa-miR-376c-5p hsa-miR-450a-2-3p hsa-miR-4649-3p hsa-miR-6776-5p hsa-miR-4648 hsa-miR-5004-5p hsa-miR-3175 hsa-miR-6512-3p hsa-miR-20a-5p hsa-miR-4802-5p hsa-miR-383-5p hsa-miR-6778-3p hsa-miR-4257 hsa-miR-4771 hsa-miR-374a-5p hsa-miR-6732-3p hsa-miR-6791-3p hsa-miR-548aw hsa-miR-519d-3p hsa-miR-3689d hsa-miR-183-5p
hsa-miR-320a-3p hsa-miR-517-5p hsa-miR-1289 hsa-miR-4755-3p hsa-miR-3928-3p hsa-miR-146a-5p hsa-miR-4755-5p hsa-miR-6810-5p hsa-miR-5584-3p hsa-miR-208a-5p hsa-miR-5088-5p hsa-miR-4433a-3p hsa-miR-5692b hsa-miR-623 hsa-miR-373-3p hsa-miR-550a-3-5p hsa-miR-218-5p hsa-miR-208b-5p hsa-miR-6895-3p hsa-miR-548x-5p hsa-miR-18b-5p hsa-miR-508-5p hsa-miR-3929 hsa-miR-6878-5p hsa-miR-30a-5p
hsa-miR-3936 hsa-miR-4485-5p hsa-miR-6731-5p hsa-miR-8055 hsa-miR-6720-5p hsa-miR-8071 hsa-miR-2467-3p hsa-miR-4421 hsa-miR-4772-5p hsa-miR-548f-5p hsa-miR-6840-3p
